BACH2 (BACH transcriptional regulator 2)
Homo sapiens, ChEA3, ARCHS4 co-expression library

Content: the 300 genes whose expression follows the factor's most closely across public RNA-seq samples

Co-expressed genes (300):
PTPN22, SLC60A2P1, IKZF1, CD79B, KAT6A, ZC3H12D, ETS1, BICDL1, FYN, TCF7, KDM6B, FCRL1, LEF1, NTNG1, ITK, LYPD4, VDAC1P8, PAX5, NABP1, RNF122, CNR2, PCDHGB6, CARMIL2, ZNF688, CBLB,
RPSAP48, FCMR, ARK2C, KIF21B, NIBAN3, CD7, NOG, CCR4, HIVEP2, PDZD7, HTATSF1P1, CD28, ARHGEF10, ZNF493, IL4R, IL7R, BCL2, CYFIP2, SPATA17, CARD11, KLHL6, SHOX, GVINP1, PLD5, HS3ST1,
CTNNA1, BCL11B, CNOT6L, REL, CLEC2D, AFF3, RHOH, CD79A, RHOC, TNFSF14, PTPRC, SRGAP1, STK4, RAG2, CD6, SEMA4D, PAG1, TNRC6B, RBM22P2, PGGHG, CD37, RUBCNL, EVL, P4HB, HMGN1P14,
ZNF414, SLC25A45, MYO15A, DNTT, CPEB1, NLRC3, PRDM2, FEM1A, HDLBP, CCDC88C, NOVA2, NEUROD2, SCLY, RCSD1, EEF1A1P31, CYTIP, TTC17, FAM124A, CXCR4, SLITRK5, OSBPL6, IL21R, IRF4, TMEM131L, PLEKHA2,
SATB1, PDE7A, ICOS, IRAG2, PCDHB1, BLK, BPNT1, AKNA, SPATA4, VRK3, CD22, PLEKHA3, TRABD2A, BTBD7P1, PLAG1, MYO1C, TRBJ1-3, KCNJ2, EPC1, PDIA6, CFAP251, KDELR2, CD19, ZC3H8, RASSF5,
DNASE1, BSG, STK17B, ATM, ZNF557, DNMT3A, DOCK10, BTN3A2, WIPF1, RGS16, CNNM2, MARCKSL1P2, PPIB, FCRL2, CRTAP, GDPGP1, TTL, APOBEC3D, GFOD1, NIBAN2, ALDOA, ZAP70, MYOF, HNRNPA1P40, HYCC2,
ITGB5, LBH, RIPOR2, CEP43, NECTIN2, LRRC59, FCRLA, POU2F2, FOXP1, RASGRP1, APLP2, CD63, SNX29P2, FGF8, SLITRK4, RRBP1, ANXA5, CALU, HIVEP3, TESPA1, GNG12, SLC39A7, RAPGEF6, RPS3AP46, PLCB3,
TFAP4, MAP1B, PCED1B, SCYL3, CYFIP1, DTX1, TAGAP, CD5, PTTG1IP, ANK3, CAMK4, FAM107B, GPLD1, FOXD2, TMC8, SSH2, MGA, TUBB6, SENP7, CCNI2, SLC2A4, TPD52L2, RAB12, TRAF1, RASGRP2,
SLC39A1, PLXNB2, PRDX6, KLF12, RPN1, PPP1R16B, SEPTIN10, ADAM9, CYLD, FNBP1, DOCK8, LIN52, CD247, RASAL3, DCX, GATAD2B, ZNF333, OGT, KLLN, TP53BP1, SPOCK2, CDC42BPB, BCL7A, STEAP3, PDIA3,
MLEC, AHCY, ACAP1, BCAP31, PSD4, SH2D2A, CD3E, SLC12A6, SCAND2P, BAP1, NR4A3, CD151, TNFSF13B, RPS6KA6, DDX6, SEPTIN6, NDST1, PDIA4, MDM4, RCAN3, MAS1, LAPTM4A, ZNF891, PCDHA4, GANAB,
ZNF26, SEC61A1, ITGB1, LAMB2, DPP6, NCAM1, CYTH1, CCR12P, CICP27, GPM6A, PLCL2, IRF2BPL, SYNRG, PGBD4, GPR35, TNFRSF25, STMN2, GIPC1, CNOT12, ZNF101, AP2M1, GJD2, ZHX2, LIMD2, SFI1,
ANKRD44, ARHGEF1, DGKD, RNF150, MAST4, NUGGC, EMX2, NFATC1, PPM1K, CNTNAP2, VPREB3, LCP2, BPTF, ZNF578, ACTN4, ACTN1, IGHV5-78, TRIP6, CHMP7, CELF4, ARHGAP45, RPN2, MLLT6, DDOST, TMED9
